ubiquitin-like protein ligase binding
Arabidopsis thaliana, Gene Ontology annotations

Binding to a ubiquitin-like protein ligase, such as ubiquitin-ligase.

Identifier: GO:0044389
Synonyms: E3 protein ligase binding; small conjugating protein ligase binding
Parent terms: is a enzyme binding
Child terms with annotated genes: ubiquitin protein ligase binding (47)
Aspect: molecular function
Evidence codes: IBA biological aspect of ancestor; IPI physical interaction

Genes annotated directly (2):
- PYR1 (Polyketide cyclase/dehydrase and lipid transport superfamily protein): enables, IPI with AT2G26130 PMID:25330042
- PYL4 (PYR1-like 4): enables, IPI with AT2G26130 PMID:25330042

Genes annotated directly: enables, IBA (9):
- AT4G27120 (DDRGK domain protein)
- AT5G48700 (Ubiquitin-like superfamily protein)
- AT5G48710 (Ubiquitin-like superfamily protein)
- AT5G55855 (Ubiquitin-like superfamily protein)
- AT5G55856 (Ubiquitin-like superfamily protein)
- SUMO1 (small ubiquitin-like modifier 1)
- SUMO2 (small ubiquitin-like modifier 2)
- SUMO3 (small ubiquitin-like modifier 3)
- SUMO5 (small ubiquitinrelated modifier 5)

Further genes annotated to more specific terms (47):
SD1-13, AT2G19130, CUL4, CUL3, PIP2A, UBC10, RK2, AT4G27300, AT1G61610, AT1G61480, HSP70, AT3G44160, AT4G12100, AT5G24080, AT5G35370, AT1G34300, AT4G08455, SGS3, RK3, AT4G27290, AT1G03290, AT1G61440, AT1G61360, SD2-5, AT1G43140,
AAO3, AT1G30070, AT1G02330, AT2G03510, RLK1, RK1, AT1G59800, DET1, SD1-29, CUL2, AT1G59790, AT1G61490, AT3G46910, RLK4, CUL3B, CUL1, ATL63, CMT3, AT1G61400, AT4G02880, AT1G61460, AT1G61500
